# sandal

Organism: Homo sapiens
Source: Enrichr library Enrichr Users Contributed Lists 2020
Set type: gene lists contributed by users
Resource: https://maayanlab.cloud/Enrichr

Genes (15):
ABCG2, AHR, ALOX12, ALOX15, ALOX5, CA9, CYP19A1, CYP1A1, CYP1B1, EGFR, ESR1, HSP90AB1, HSP90AB3P, PTGS1, PTGS2
